# P00033 Insulin IGF pathway protein kinase B signaling cascade

Organism: Rattus norvegicus
Source: miEAA, miRWalk Pathways mature

microRNAs (10):
- rno-miR-1-3p
- rno-miR-132-3p
- rno-miR-133b-3p
- rno-miR-144-3p
- rno-miR-206-3p
- rno-miR-21-5p
- rno-miR-320-3p
- rno-miR-378a-3p
- rno-miR-384-5p
- rno-miR-494-3p
